Organism: Bos taurus
Source: Gene Ontology annotations
Aspect: molecular function
Evidence codes: IEA electronic annotation

Genes annotated directly (1):
- DMGDH: enables, IEA

GO term: dimethylglycine dehydrogenase activity
Catalysis of the reaction: N,N-dimethylglycine + electron-transfer flavoprotein + H2O = sarcosine + formaldehyde + reduced electron-transfer flavoprotein.
Identifier: GO:0047865
Parent terms: is a oxidoreductase activity, acting on the CH-NH group of donors, flavin as acceptor
